GO term: negative regulation of cell migration involved in sprouting angiogenesis
Species: Canis lupus familiaris
Database: Gene Ontology annotations
Description: Any process that decreases the frequency, rate or extent of cell migration involved in sprouting angiogenesis. Cell migration involved in sprouting angiogenesis is the orderly movement of endothelial cells into the extracellular matrix in order to form new blood vessels contributing to the process of sprouting angiogenesis.
Identifier: GO:0090051
Parent terms: is a negative regulation of blood vessel endothelial cell migration; is a regulation of cell migration involved in sprouting angiogenesis
Regulates: negatively regulates cell migration involved in sprouting angiogenesis
Aspect: biological process
Evidence codes: IEA electronic annotation

Genes annotated directly: involved in, IEA (10):
- DLL4 (delta like canonical Notch ligand 4)
- ITGB1BP1 (integrin subunit beta 1 binding protein 1)
- MEOX2 (mesenchyme homeobox 2)
- MMRN1 (multimerin 1)
- MMRN2 (multimerin 2)
- NOTCH1 (notch receptor 1)
- PDCD10 (programmed cell death 10)
- SPRED1 (sprouty related EVH1 domain containing 1)
- TBXA2R (thromboxane A2 receptor)
- THBS1 (thrombospondin 1)
